Organism: Caenorhabditis elegans
Source: Alliance of Genome Resources curated wild-type expression

Genes expressed here (2):
- egl-18 (Putative transcription factor egl-18): (Nematoda Life Stage, in situ reporter) PMID:11532911
- elt-6 (Transcription factor elt-6): (Nematoda Life Stage, in situ reporter) PMID:11532911

Structure: ABalpapapap
embryonic cell
Identifier: WBbt:0006582
Parent terms: is a embryonic cell
